FANCL
Homo sapiens, Harmonizome dataset Pathway Commons Protein-Protein Interactions

Fanconi anemia, complementation group L. The Fanconi anemia complementation group (FANC) currently includes FANCA, FANCB, FANCC, FANCD1 (also called BRCA2), FANCD2, FANCE, FANCF, FANCG, FANCI, FANCJ (also called BRIP1), FANCL, FANCM and FANCN (also called PALB2). The previously defined group FANCH is the same as FANCA. Fanconi anemia is a genetically heterogeneous recessive disorder characterized by cytogenetic instability, hypersensitivity to DNA crosslinking agents, increased chromosomal breakage, and defective DNA repair. The members of the Fanconi anemia complementation group do not share sequence similarity; they are related by their assembly into a common nuclear protein complex. This gene encodes the protein for complementation group L. Alternative splicing results in two transcript variants encoding different isoforms. [provided by RefSeq, Jul 2008] (NCBI Entrez Gene Database, 55120)

Link: http://www.ncbi.nlm.nih.gov/gene/55120
Set type: interacting protein
Association: protein-protein associations from low-throughput or high-throughput protein-protein interaction data
Measurement: association by data aggregation

Genes (44):
ACVR1, ATR, ATRIP, BARD1, BMPR1B, BRCA1, CENPS, CHEK1, CTNNB1, FAAP100, FAAP20, FAAP24, FANCA, FANCB, FANCC, FANCD2, FANCF, FANCG, FANCI, FANCM, GGN, HES1, HUS1, NRF1, PCNA,
RAD1, RAD17, RAD9A, RFC2, RFC3, RFC4, RFC5, RPA1, RPA2, RPS27A, STRA13, TGFBR1, TOPBP1, UBA52, UBB, UBC, UBD, UBE2T, UBE2W
